microRNA set: metal ion transmembrane transporter activity (GO:0046873)
Species: Mus musculus
Database: miEAA, GO Annotations indirect mature

microRNAs (15):
mmu-miR-466f-3p mmu-miR-466i-3p mmu-miR-466o-3p mmu-miR-297b-5p mmu-miR-362-3p mmu-miR-466m-3p mmu-miR-324-3p mmu-miR-568 mmu-miR-297a-5p mmu-miR-703 mmu-miR-15a-5p mmu-miR-297c-5p mmu-miR-329-3p mmu-miR-664-3p mmu-miR-136-5p
